# immunodeficiency-centromeric instability-facial anomalies syndrome 2

Organism: Homo sapiens
Source: GenCC gene-disease validity submissions

Genes (1):
- ZBTB24 (zinc finger and BTB domain containing 24): definitive (autosomal recessive, ClinGen) PMID:21596365 PMID:23486536; strong (autosomal recessive, Labcorp Genetics (formerly Invitae)) PMID:21596365 PMID:21906047; strong (autosomal recessive, PanelApp Australia) PMID:21596365 PMID:21906047

Identifier: MONDO:0013553
